Gene list: storm
Species: Homo sapiens
Database: Harmonizome dataset GeneRIF Biological Term Annotations
Set type: biological term
Association: gene-biological term associations from literature-supported statements describing functions of genes
Measurement: association by literature curation

Genes (11):
APOBEC3G, HMGB1, JAK2, LGALS9, MFAP5, MIF, OSM, PENK, ROBO4, SCN5A, SLIT2
